GO term: pyrimidine-containing compound salvage
Species: Dictyostelium discoideum
Database: Gene Ontology annotations
Description: Any process that generates a pyrimidine-containing compound, a nucleobase, nucleoside, nucleotide or nucleic acid that contains a pyrimidine base, from derivatives of them without de novo synthesis.
Identifier: GO:0008655
Parent terms: is a metabolic compound salvage; is a pyrimidine-containing compound biosynthetic process
Child terms with annotated genes: pyrimidine nucleotide salvage (6); thiamine salvage (1); pyrimidine nucleoside salvage (2); pyrimidine nucleobase salvage (1)
Aspect: biological process
Evidence codes: IEA electronic annotation; ISS sequence or structural similarity

Genes annotated directly (5):
- cda (cytidine deaminase): acts upstream of or within, ISS
- iunH (N-D-ribosylpurine ribohydrolase): acts upstream of or within, ISS
- udkA (uridine kinase): acts upstream of or within, ISS | involved in, IEA
- udkB (uridine kinase): acts upstream of or within, ISS
- uprt (uracil phosphoribosyltransferase): acts upstream of or within, ISS | involved in, IEA

Further genes annotated to more specific terms (6):
dak, udkD, udkC, thyB, DDB_G0267546, pyrK
